# SLITRK4

Organism: Homo sapiens
Source: miEAA, NPInter mature

microRNAs (93):
- hsa-miR-211-5p
- hsa-miR-377-3p
- hsa-miR-569
- hsa-miR-19b-2-5p
- hsa-miR-33b-3p
- hsa-miR-507
- hsa-miR-223-3p
- hsa-miR-1185-5p
- hsa-miR-526b-3p
- hsa-miR-7-2-3p
- hsa-miR-27a-3p
- hsa-miR-3171
- hsa-miR-4287
- hsa-miR-1184
- hsa-miR-20b-3p
- hsa-miR-934
- hsa-miR-495-3p
- hsa-miR-16-2-3p
- hsa-miR-139-3p
- hsa-miR-222-3p
- hsa-miR-544b
- hsa-miR-19a-3p
- hsa-miR-603
- hsa-miR-27b-3p
- hsa-miR-646
- hsa-miR-340-3p
- hsa-miR-204-5p
- hsa-miR-19b-1-5p
- hsa-miR-3132
- hsa-miR-1301-3p
- hsa-miR-3163
- hsa-miR-4260
- hsa-miR-888-3p
- hsa-miR-3128
- hsa-miR-628-3p
- hsa-miR-1294
- hsa-miR-96-3p
- hsa-miR-466
- hsa-miR-1304-5p
- hsa-miR-582-3p
- hsa-miR-514a-3p
- hsa-miR-545-3p
- hsa-miR-548v
- hsa-miR-4261
- hsa-miR-1225-3p
- hsa-miR-493-3p
- hsa-miR-2052
- hsa-miR-450b-3p
- hsa-miR-30d-3p
- hsa-miR-1271-5p
- hsa-miR-129-2-3p
- hsa-miR-342-3p
- hsa-miR-656-3p
- hsa-miR-568
- hsa-miR-30b-3p
- hsa-miR-30a-3p
- hsa-miR-496
- hsa-miR-30c-1-3p
- hsa-miR-557
- hsa-miR-548c-3p
- hsa-miR-877-3p
- hsa-miR-144-3p
- hsa-miR-16-1-3p
- hsa-miR-182-3p
- hsa-miR-30e-3p
- hsa-miR-2117
- hsa-miR-10a-3p
- hsa-miR-1236-3p
- hsa-miR-188-3p
- hsa-miR-302a-3p
- hsa-miR-4282
- hsa-miR-624-3p
- hsa-miR-942-5p
- hsa-miR-583
- hsa-miR-138-1-3p
- hsa-miR-514b-3p
- hsa-miR-3155a
- hsa-miR-425-3p
- hsa-miR-154-3p
- hsa-miR-142-3p
- hsa-miR-33a-3p
- hsa-miR-3065-3p
- hsa-miR-128-3p
- hsa-miR-6866-3p
- hsa-miR-9-3p
- hsa-miR-324-3p
- hsa-miR-513a-3p
- hsa-miR-2054
- hsa-miR-7-1-3p
- hsa-miR-150-3p
- hsa-miR-3170
- hsa-miR-5590-3p
- hsa-miR-380-3p
